error-free translesion synthesis
Schizosaccharomyces pombe, Gene Ontology annotations

The conversion of DNA-damage induced single-stranded gaps into large molecular weight DNA after replication by using a specialized DNA polymerase or replication complex to insert a defined nucleotide across the lesion. This process does not remove the replication-blocking lesions but does not causes an increase in the endogenous mutation level. For S. cerevisiae, RAD30 encodes DNA polymerase eta, which incorporates two adenines. When incorporated across a thymine-thymine dimer, it does not increase the endogenous mutation level.

Identifier: GO:0070987
Parent terms: is a translesion synthesis
Aspect: biological process
Evidence codes: IBA biological aspect of ancestor; IEA electronic annotation; IGI genetic interaction; IMP mutant phenotype; ISO sequence orthology

Genes annotated directly (6):
- eso1 (mitotic cohesin N-acetyltransferase/DNA polymerase eta Eso1 fusion protein): involved in, IMP PMID:20453833; IEA
- kpa1 (DinB-like DNA repair polymerase kappa): involved in, IMP PMID:20453833; IEA
- pcn1 (DNA polymerase delta processivity factor): involved in, IMP PMID:20453833; IEA
- rev1 (deoxycytidyl transferase Rev1): involved in, IGI with eso1 PMID:20453833; IBA; IEA
- rev3 (DNA polymerase zeta catalytic subunit Rev3): involved in, IGI with eso1 PMID:20453833; IEA
- rev7 (DNA polymerase zeta Rev7): involved in, ISO
